# Rnf150

Organism: Mus musculus
Source: miEAA, miRTarBase mature

microRNAs (16):
mmu-miR-326-3p, mmu-miR-882, mmu-miR-5114, mmu-miR-3471, mmu-miR-1943-5p, mmu-miR-590-3p, mmu-miR-3473a, mmu-miR-5133, mmu-miR-3475-3p, mmu-miR-330-5p, mmu-miR-3065-5p, mmu-miR-185-5p, mmu-miR-5110, mmu-miR-216b-5p, mmu-miR-139-5p, mmu-miR-669b-5p
